Organism: Aspergillus nidulans FGSC A4
Source: Gene Ontology annotations
Aspect: molecular function
Evidence codes: IBA biological aspect of ancestor; IEA electronic annotation

Genes annotated directly (4):
- ANIA_00075 (protein tigA): enables, IBA; IEA
- ANIA_00248 (protein pdiB): enables, IEA
- ANIA_05970: enables, IBA
- pdiA: enables, IBA; IEA

GO term: protein disulfide isomerase activity
Catalysis of the rearrangement of both intrachain and interchain disulfide bonds in proteins.
Identifier: GO:0003756
Synonyms: disulphide bond formation; protein disulfide-isomerase; protein disulphide isomerase activity; protein thiol-disulfide exchange; protein thiol-disulphide exchange
Parent terms: is a intramolecular oxidoreductase activity, transposing S-S bonds; is a catalytic activity, acting on a protein
